Organism: Rattus norvegicus
Source: Reactome, Enrichment Map gene sets
Note: members projected from human orthologs

Genes (2):
Tp53 Zfp385a

Pathway: Transcriptional activation of p53 responsive genes
Identifier: 10186663
